# Long Chain Acyl-CoA Dehydrogenase Deficiency (LCAD)

Organism: Mus musculus
Source: PathWhiz, Enrichment Map gene sets
Note: members projected from human orthologs

Genes (14):
Gcdh, Acadsb, Acat1, Echs1, Hadha, Acadm, Cpt1a, Cpt2, Hadhb, Acadl, Acadvl, Acaa2, Acsl1, Acads

Identifier: PW000515
